Organism: Homo sapiens
Source: Probes & Drugs

Targets (27):
- CYP2C19 (cytochrome P450 family 2 subfamily C member 19): biochemical pActivity 4.45
- PTPN7 (protein tyrosine phosphatase non-receptor type 7): biochemical pActivity 5.9
- CYP1A2 (cytochrome P450 family 1 subfamily A member 2): biochemical pActivity 4.75
- APEX1 (apurinic/apyrimidinic endodeoxyribonuclease 1): biochemical pActivity 5.05
- ALDH1A1 (aldehyde dehydrogenase 1 family member A1): biochemical pActivity 4.65
- MCL1 (MCL1 apoptosis regulator, BCL2 family member): biochemical pActivity 5.48
- CYP2C9 (cytochrome P450 family 2 subfamily C member 9): biochemical pActivity 4.7
- IAP: biochemical pActivity 5.2
- ALPL (alkaline phosphatase, biomineralization associated): biochemical pActivity 4.5
- FFP: biochemical pActivity 4.45
- MAPT (microtubule associated protein tau): biochemical pActivity 4.55
- L3MBTL1 (L3MBTL histone methyl-lysine binding protein 1): biochemical pActivity 4.9
- MEN1 (menin 1): biochemical pActivity 4.55
- TDP1 (tyrosyl-DNA phosphodiesterase 1): biochemical pActivity 5.1
- GAPDH (glyceraldehyde-3-phosphate dehydrogenase): biochemical pActivity 5.64
- DUSP3 (dual specificity phosphatase 3): biochemical pActivity 6.2
- DUSP6 (dual specificity phosphatase 6): biochemical pActivity 5.24
- KMT2A (lysine methyltransferase 2A): biochemical pActivity 4.55
- ALOX15 (arachidonate 15-lipoxygenase): biochemical pActivity 4.9
- GRK2 (G protein-coupled receptor kinase 2): biochemical pActivity 5.62
- HPGD (15-hydroxyprostaglandin dehydrogenase): biochemical pActivity 4.5
- POLB (DNA polymerase beta): biochemical pActivity 4.65
- HSD17B10 (hydroxysteroid 17-beta dehydrogenase 10): biochemical pActivity 5.3
- APAF1 (apoptotic peptidase activating factor 1): biochemical pActivity 4.77
- CASP1 (caspase 1): biochemical pActivity 4.6
- RECQL (RecQ like helicase): biochemical pActivity 4.85
- TGR: biochemical pActivity 4.2

Compound: ML119
